# Immediate Hypersensitivity

Organism: Homo sapiens
Source: Rat Genome Database disease ontology annotations
Further genes annotated only to more specific terms: 808
Evidence codes: EXP inferred from experiment; IAGP association of genotype and phenotype; ISO sequence orthology

Hypersensitivity reactions which occur within minutes of exposure to challenging antigen due to the release of histamine which follows the antigen-antibody reaction and causes smooth muscle contraction and increased vascular permeability.

Genes annotated directly (20):
- ARG1 (arginase 1): IAGP PMID:16387594
- ARG2 (arginase 2): IAGP PMID:16387594
- CCL11 (C-C motif chemokine ligand 11): ISO PMID:15823807
- CCL5 (C-C motif chemokine ligand 5): ISO PMID:15823807
- DENND1B (DENN domain containing 1B): IAGP PMID:28668455
- DHODH (dihydroorotate dehydrogenase (quinone)): ISO PMID:9918599
- EGFR (epidermal growth factor receptor): IAGP PMID:20357714
- EGR1 (early growth response 1): ISO PMID:19188657
- FCER2 (Fc epsilon receptor II): EXP from CTD PMID:22967010
- IL10 (interleukin 10): EXP from CTD PMID:20485159
- IL13 (interleukin 13): EXP from CTD PMID:20485159; IAGP PMID:16024972
- IL18 (interleukin 18): EXP from CTD PMID:22967010
- IL33 (interleukin 33): EXP from CTD PMID:22967010
- IL4 (interleukin 4): EXP from CTD PMID:12755381
- IL4R (interleukin 4 receptor): ISO from CTD PMID:20485159
- MS4A2 (membrane spanning 4-domains A2): EXP from CTD PMID:20485159 | susceptibility, IAGP PMID:8817330
- PLA2G7 (phospholipase A2 group VII): EXP from CTD PMID:10733466
- RORA (RAR related orphan receptor A): IAGP PMID:30539779
- SELP (selectin P): IAGP PMID:12929084
- SPINK5 (serine peptidase inhibitor Kazal type 5): IAGP PMID:11544479

Identifier: DOID:9002850
Synonyms: Atopic Hypersensitivity; IgE Mediated Hypersensitivity; Type I Hypersensitivity
Parent terms: is a allergic disease
Child terms with annotated genes: respiratory allergy (744); allergic conjunctivitis (28); eosinophilic esophagitis (14); urticaria (52); food allergy (24); atopic dermatitis (139); Anaphylaxis (17)
